GO0031571 mitotic cell cycle g1 s transition dna damage checkpoint
Homo sapiens, miEAA, miRWalk GO mature

microRNAs (76):
- hsa-let-7b
- hsa-let-7b-5p
- hsa-let-7c-5p
- hsa-let-7f-5p
- hsa-miR-1-3p
- hsa-miR-103a-3p
- hsa-miR-106b-5p
- hsa-miR-10b-5p
- hsa-miR-124-3p
- hsa-miR-125a-5p
- hsa-miR-125b-5p
- hsa-miR-1285-3p
- hsa-miR-150-5p
- hsa-miR-155-5p
- hsa-miR-15a-5p
- hsa-miR-15b-5p
- hsa-miR-16-1-3p
- hsa-miR-16-5p
- hsa-miR-17-5p
- hsa-miR-183-5p
- hsa-miR-18a-3p
- hsa-miR-192-5p
- hsa-miR-193a-5p
- hsa-miR-193b-3p
- hsa-miR-195-5p
- hsa-miR-196a-5p
- hsa-miR-19a-3p
- hsa-miR-19b-1-5p
- hsa-miR-203a-3p
- hsa-miR-205-5p
- hsa-miR-20a-5p
- hsa-miR-21-5p
- hsa-miR-214-3p
- hsa-miR-215-5p
- hsa-miR-221-3p
- hsa-miR-222-3p
- hsa-miR-23b-3p
- hsa-miR-25-3p
- hsa-miR-26b-5p
- hsa-miR-27a-3p
- hsa-miR-296-5p
- hsa-miR-302a-3p
- hsa-miR-302b-3p
- hsa-miR-302c-3p
- hsa-miR-302d-3p
- hsa-miR-30d-5p
- hsa-miR-320a-3p
- hsa-miR-324-5p
- hsa-miR-331-3p
- hsa-miR-338-3p
- hsa-miR-339-5p
- hsa-miR-340-5p
- hsa-miR-34a-5p
- hsa-miR-34b-3p
- hsa-miR-361-5p
- hsa-miR-365a-3p
- hsa-miR-374b-5p
- hsa-miR-376a-3p
- hsa-miR-380-5p
- hsa-miR-424-5p
- hsa-miR-425-5p
- hsa-miR-449a
- hsa-miR-454-3p
- hsa-miR-484
- hsa-miR-485-5p
- hsa-miR-503-5p
- hsa-miR-504-5p
- hsa-miR-520b-3p
- hsa-miR-605-5p
- hsa-miR-608
- hsa-miR-612
- hsa-miR-885-5p
- hsa-miR-9-5p
- hsa-miR-92a-3p
- hsa-miR-92b-3p
- hsa-miR-93-5p
